Leukemia_Juric07_617genes
Homo sapiens, GeneSigDB

Supplementary Table 2

Tissue: Leukemia
Study organism: Human
Platform: affy_HG-U95Av2
Source paper: PMID 17312329, SuppTable21

Genes (464):
C4A, MFAP3, ADD2, CTNND1, CKAP2L, CASTOR3P, ANKRD28, SYT11, SETD5, INPP5D, IL15, LRCH1, CTDSPL, GCC2, NRBP1, ID3, PBX3, SPARC, VCAN, TRIO, TIPE2, CEACAM4, AMH, OVGP1, CD40,
TNFRSF1B, FECH, NHERF1, HSPD1, ASB13, GREM1, NEAT1, IGLL1, OR2W3, BACE1, NEDD4, EPB42, POU4F1, ADGRF1, TRPS1, ITGBL1, ROBO4, OSBPL3, HBBP1, CMTM7, AFAP1L2, PAQR9, SLC44A1, ARHGAP27, HMGCS1,
CXCL8, LRRC14, SOCS2, THEMIS2, CDK6, GNB4, MLKL, CD3D, SPON1, NRP1, CRIM1, TNFSF13, EIF2AK1, SLC45A3, PDCD6, CFH, DMTN, AC027125.1, RALB, SLC2A5, MYO10, PBX1, NEMF, C1orf198, GPC5,
SLC1A5, RP11-251M1.1, HAO1, JPH4, ANXA4, BTBD3, CCN2, DNM2, LEMD3, RUFY3, PKIG, AFF3, SLC14A1, PDE1B, ICAM3, UBXN8, PSMA1, SSBP4, GAS6, DGKH, C1orf116, HBZ, CHLSN, PLEKHG1, CNOT6L,
MUC4, ANTXR2, RHOC, IGLC3, RASAL1, TOX2, FKBP8, SWAP70, SUN2, SLC38A1, FBXW7, BPNT2, ABCA1, LHCGR, IL1RAP, ASNS, ZC3H6, EVI2B, BMPR1B, BLNK, B4GALT1, PTP4A3, ADGRG1, PRR5L, SPOP,
MRPS28, IPO11, PDLIM5, ARFGAP3, SIK3, DIPK1B, HBG2, ARHGAP42, CD58, ITGA5, PTPN14, PAWR, CDC42EP3, HBS1L, RHOB, BBOF1, HLA-DRB1, CCDC27, UACA, PPM1F, RTN1, BNIP3L, EPS8, MRC1, FOXN3,
RGS7BP, MYL9, IWS1, CPNE2, HK1, NPDC1, NRN1, DPYD, ABL1, PRR5, FZD6, SPTA1, ROBO3, ZDBF2, HACD1, GPLD1, ZC3H7A, CD83, IL2RA, ZSWIM6, NIBAN1, ANKRD50, RPL11, STX12, NADK,
HBB, FAM241A, HDAC7, F2R, PSD3, NEBL, WNT9A, PPAN, TTLL3, IFI27, BRWD1, STARD9, HMBS, ALDH1A1, HLA-DRB5, SLC25A39, SOX6, MMRN1, RAB21, TNS1, DENND3, EMP2, HLA-DOA, RIPK1, ADIPOR1,
OTUB2, DUSP26, MICAL2, MAP10, KLHL22, MAN1A1, RBPJ, TRAM2, CTHRC1, SLC7A5, TMEM218, BAALC, TNFSF4, ACCS, GYPA, CGRRF1, KLK5, AC131097.4, IRAK3, ARHGAP8, IRS1, TMEM63B, PIK3C2G, MTSS1, EBNA1BP2,
RIPOR3, LIMD1, SLC6A10P, DCBLD1, TJP2, OSBP2, ADCY6, SSX2IP, MYBL2, ARMC3, CASP12, RIPOR2, MEOX1, HLA-DQA1, STON2, KIAA0232, CHFR, ARHGAP24, LIMCH1, HCP5, ETV6, PPP2R5C, MAPKAPK3, PLAU, AANAT,
AHSP, SLC25A37, ADAMTS6, CYYR1, TLE4, PTPRF, COL6A3, CSMD1, LY9, ALAS2, STAP1, LAMB2, RPRD1B, TERF2, RASGRP1, RNF180, GBP2, NUF2, NEXMIF, JAZF1, LILRB3, CIITA, NUP85, NFIA, CRYZ,
AC091736.5, KLHDC8A, TPPP3, SCHIP1, SAP30L, CNKSR3, LATS2, TNFSF10, TSC22D1, PRRC2C, GRM5, MCTP1, PSTPIP2, BTBD6, GLRX5, PRDX2, GIMAP6, NEURL1B, BCL11B, EMP1, MED11, TRIM13, HLA-DPA1, CD99, IRX1,
PCGF5, DPEP1, PRELID3A, HBE1, GBP4, CA2, CAND1, VSIG10, IGLV3-25, ZNF184, SEMA6A, MMP28, ATP11A, KLF8, NCEH1, FARP1, SLC35D2, SYTL2, SPRED2, SEPTIN11, HACD4, CA1, DTX1, POP1, NECTIN1,
TENM4, HBA1, PDK4, LDLRAD4, MAPRE2, NRF1, PECAM1, EHMT1, HLA-DQB1, ACSL6, LOX, GZMK, KYNU, PRKCH, SLC6A8, CD27, MYLK, FPR2, NT5E, ITPRID2, NHERF2, BCL6B, TBX2, LCP2, KLF7,
PTPRB, ERG, TOX, DCAF12, GYPB, TRGC1, PRIMA1, SALL2, XBP1, TTN, HBG1, DACT3, SEC14L3, ERN1, FAM78A, CAST, CFAP95, GIMAP4, NLGN2, CRACDL, CKLF, SLC39A10, PKM, AQP1, KCNH3,
ZC2HC1A, GPA33, ECEL1, RAB27A, IRF7, EPB41, ARAP2, SERPINB9, NFIX, NRXN3, DEFB108B, NTRK3, PON2, CADM1, RCN1, KLF12, BLVRB, CEP68, EPHA2, TMEM164, COL8A1, BTNL9, FYN, GRAP2, KCNE3,
ENG, HLA-DRB4, CHN2, SH3D19, ANK1, RAI14, HLA-DOB, AC009336.23, CTBP2, SLC16A3, RBM47, IL13RA1, MAST4, SH3BP5, CNN3, FBXO33, CD200, ZEB1, ZEB2, SSBP3, FOXP1, BPGM, ABCC13, SPATS2L, MYO5C,
CCN3, FBXL17, ICA1, TENT5C, GAB1, STRADB, ZNF331, SUSD1, GRAMD1C, ISCA1, TRA2A, RAB34, CAB39L, RASSF8, EFEMP2, DDIT3, ATP10A, CALD1, NF1, SELENBP1, JAM2, RCN2, IL18BP, MS4A6A, LDOC1,
STIM1, IGF1R, ZCCHC2, RAPGEF5, CRADD, CFAP69, PYCR1, TTYH2, NUCB2, SNCA, MYO1B, THAP10, DRAXIN, MYT1
